Organism: Homo sapiens
Source: miEAA, miRPathDB Reactome mature

microRNAs (52):
- hsa-miR-585-3p
- hsa-miR-6816-3p
- hsa-miR-424-5p
- hsa-miR-5010-3p
- hsa-miR-16-5p
- hsa-miR-34a-5p
- hsa-miR-195-5p
- hsa-miR-34a-3p
- hsa-miR-148a-3p
- hsa-miR-1268a
- hsa-miR-33a-3p
- hsa-miR-107
- hsa-miR-6841-3p
- hsa-miR-103a-3p
- hsa-miR-3619-3p
- hsa-miR-493-3p
- hsa-miR-6838-5p
- hsa-miR-4776-5p
- hsa-miR-891b
- hsa-miR-6125
- hsa-miR-652-3p
- hsa-miR-15b-5p
- hsa-miR-3666
- hsa-miR-579-3p
- hsa-miR-4659b-3p
- hsa-miR-130a-3p
- hsa-miR-3919
- hsa-miR-130b-3p
- hsa-miR-148b-3p
- hsa-miR-15a-5p
- hsa-miR-145-5p
- hsa-miR-324-5p
- hsa-miR-8074
- hsa-miR-3120-3p
- hsa-miR-487b-3p
- hsa-miR-34b-5p
- hsa-miR-382-3p
- hsa-miR-4659a-3p
- hsa-miR-3121-3p
- hsa-miR-497-5p
- hsa-miR-152-3p
- hsa-miR-5696
- hsa-miR-5094
- hsa-miR-34c-3p
- hsa-miR-664b-3p
- hsa-miR-892b
- hsa-miR-429
- hsa-miR-4295
- hsa-miR-1268b
- hsa-miR-184
- hsa-miR-212-3p
- hsa-miR-19a-3p

microRNA set: Ca2+ pathway
